Disease: osteosclerosis
Species: Rattus norvegicus
Database: Alliance of Genome Resources disease annotations
Description: A bone remodeling disease that results in abnormal elevated bone density or mass.
Identifier: DOID:4254
Synonyms: osteoscleroses
Parent terms: is a bone remodeling disease
Child terms with annotated genes: hypomyelinating leukodystrophy 8 (1); osteopathia striata with cranial sclerosis (1); craniodiaphyseal dysplasia (3); craniometaphyseal dysplasia (2); Worth syndrome (1); osteosclerotic metaphyseal dysplasia (1); Osteopoikilosis (2); osteopetrosis (23); melorheostosis (1); Camurati-Engelmann disease (3)
Evidence codes: IAGP association of genotype and phenotype; IEA electronic annotation; IEP expression pattern

Associated genes (2):
- Mill1 (MHC I like leukocyte 1): marker, IEP PMID:39674021 | implicated, IAGP PMID:39674021
- Slc39a14 (solute carrier family 39 member 14): implicated via orthology, IEA based on SLC39A14 (Hsa)

Further genes annotated to more specific terms (35):
- Clcn3 (Cl-/H+ antiporter 3)
- Eln (elastin)
- Mitf (melanocyte inducing transcription factor)
- Ccdc154 (coiled-coil domain containing 154)
- Snx10 (sorting nexin 10)
- Tmem53 (transmembrane protein 53)
- Lemd3 (LEM domain containing 3)
- Slc4a2 (solute carrier family 4 member 2)
- Lrrk1 (leucine-rich repeat kinase 1)
- Amer1 (APC membrane recruitment protein 1)
- Tnfsf11 (TNF superfamily member 11)
- Ikbkg (inhibitor of nuclear factor kappa B kinase regulatory subunit gamma)
- Clcn4 (Cl-/H+ antiporter 4)
- Ca2 (carbonic anhydrase 2)
- Clcn7 (Cl-/H+ antiporter 7)
- Csf1 (colony stimulating factor 1)
- Ankh (ANKH inorganic pyrophosphate transport regulator)
- Lrp6 (LDL receptor related protein 6)
- Gja1 (gap junction protein, alpha 1)
- Atp6v0a1 (ATPase H+ transporting V0 subunit a1)
- Lrp5 (LDL receptor related protein 5)
- Axin1 (axin 1)
- Atp6v0a4 (ATPase H+ transporting V0 subunit a4)
- Ghr (growth hormone receptor)
- Tgfb1 (transforming growth factor, beta 1)
- Ostm1 (osteoclastogenesis associated transmembrane protein 1)
- Sost (sclerostin)
- Tcirg1 (T-cell immune regulator 1, ATPase H+ transporting V0 subunit A3)
- Plekhm1 (pleckstrin homology and RUN domain containing M1)
- Polr3b (RNA polymerase III subunit B)
- Tgfb2 (transforming growth factor, beta 2)
- Csf1r (colony stimulating factor 1 receptor)
- Tnfrsf11a (TNF receptor superfamily member 11A)
- Map2k1 (mitogen activated protein kinase kinase 1)
- Clcn5 (Cl-/H+ antiporter 5)
